# early endosome (GO:0005769)

Organism: Danio rerio
Source: FishEnrichr library GO Cellular Component 2018
Set type: genes annotated to a Gene Ontology cellular component

Genes (41):
als2a, ankrd27, appl1, atp6v0d1, clcn3, clcn4, clcn5a, clcn5b, ek1, igf2r, inpp5f, lamp5, mmgt1, ocrl, pheta2, plekhj1, rab11fip5a, rab14, rab14l, rab20, rab21, rab22a, rab5aa, rab5ab, rab5b,
rab5c, si:ch211-193c2, si:ch73-111k22, snx17, snx27a, snx27b, snx5, tbc1d16, tm9sf4, tmem184a, usp10, washc1, wdr81, wdr91, zfyve16, zfyve28
